# nucleocytoplasmic transport

Organism: Dictyostelium discoideum
Source: Gene Ontology annotations
Aspect: biological process
Evidence codes: IBA biological aspect of ancestor; IEA electronic annotation; IMP mutant phenotype

The directed movement of molecules between the nucleus and the cytoplasm.

Genes annotated directly (3):
- DDB_G0281367 (hypothetical protein): involved in, IEA; IBA
- erkB (ERK subfamily protein kinase): acts upstream of or within, IMP (happens during oscillatory cAMP signaling) PMID:39672161
- nutf2 (nuclear transport factor 2): involved in, IEA; IBA

Genes annotated directly: involved in, IEA (9):
- ranB (GTP-binding nuclear protein Ran)
- nup155 (nucleoporin 155)
- DDB_G0273795 (hypothetical protein)
- DDB_G0273285 (hypothetical protein)
- nup98 (hypothetical protein)
- ranA (GTP-binding nuclear protein Ran)
- DDB_G0269502 (hypothetical protein)
- ranbp1 (Ran binding protein 1 domain-containing protein)
- DDB_G0279039 (hypothetical protein)

Further genes annotated to more specific terms (82):
accA, calA, cnrP, DDB_G0267642, DDB_G0267918, DDB_G0268246, DDB_G0268790, DDB_G0269722, DDB_G0269860, DDB_G0272200, DDB_G0272294, DDB_G0272318, DDB_G0273149, DDB_G0273595, DDB_G0274327, DDB_G0274789, DDB_G0274915, DDB_G0276031, DDB_G0276109, DDB_G0276255, DDB_G0276413, DDB_G0277993, DDB_G0278271, DDB_G0278851, DDB_G0278973,
DDB_G0279045, DDB_G0279367, DDB_G0279663, DDB_G0279693, DDB_G0279765, DDB_G0281747, DDB_G0282431, DDB_G0283745, DDB_G0284241, DDB_G0285361, DDB_G0285363, DDB_G0285563, DDB_G0286455, DDB_G0287633, DDB_G0288073, DDB_G0288355, DDB_G0289573, DDB_G0291650, DDB_G0291838, DDB_G0292662, DDB_G0292886, DDB_G0293534, DDB_G0293878, DDB_G0294292, eIF6,
fray1, fray2, helC, ipo13A, ipo13B, ipo4, ltv1, ncbp1, ncbp2, nmd3, nup107, nup133, nup54, nup62, nup85, nup93, nvl, prmt1, rae1, sdad1, sec13, thoc1, thoc2, thoc6, thoc7,
tnpo, xpo1, xpo4, xpo5, xpo6, xpo7, xpot

Identifier: GO:0006913
Parent terms: is a nuclear transport
Child terms with annotated genes: nuclear export (68); import into nucleus (40)
